PMC6612409 F2
Homo sapiens, Enrichr library PFOCR Pathways 2023

Study: PMC6612409
Set type: genes read from a pathway figure of a published paper
Resource: https://pfocr.wikipathways.org/

Genes (26):
- MYD88 (MYD88 innate immune signal transduction adaptor)
- HTR2A (5-hydroxytryptamine receptor 2A)
- TRAF6 (TNF receptor associated factor 6)
- PLN (phospholamban)
- BDKRB1 (bradykinin receptor B1)
- LBP (lipopolysaccharide binding protein)
- PTGS2 (prostaglandin-endoperoxide synthase 2)
- TRAF5 (TNF receptor associated factor 5)
- IRAK4 (interleukin 1 receptor associated kinase 4)
- IRAK1 (interleukin 1 receptor associated kinase 1)
- TRADD (TNFRSF1A associated via death domain)
- SRF (serum response factor)
- PTGER1 (prostaglandin E receptor 1)
- TNF (tumor necrosis factor)
- EDNRA (endothelin receptor type A)
- TRAF2 (TNF receptor associated factor 2)
- RELA (RELA proto-oncogene, NF-kB subunit)
- SRC (SRC proto-oncogene, non-receptor tyrosine kinase)
- F2R (coagulation factor II thrombin receptor)
- NOS2 (nitric oxide synthase 2)
- ELK1 (ETS transcription factor ELK1)
- PRKCB (protein kinase C beta)
- IL18 (interleukin 18)
- CS (citrate synthase)
- CD14 (CD14 molecule)
- NOS1 (nitric oxide synthase 1)
